Set: GOBP_REGULATION_OF_CELLULAR_RESPONSE_TO_INSULIN_STIMULUS
Species: Mus musculus
Database: MSigDB 2026.2.Mm, GO biological process
Description: regulation of cellular response to insulin stimulus
Exact source: GO:1900076

Members (112):
- Gpr21 (G protein-coupled receptor 21)
- Ins2 (insulin II)
- Socs1 (suppressor of cytokine signaling 1)
- Atp6v1d (ATPase, H+ transporting, lysosomal V1 subunit D)
- Serpina12 (serine (or cysteine) peptidase inhibitor, clade A (alpha-1 antiproteinase, antitrypsin), member 12)
- Esrra (estrogen related receptor, alpha)
- Ncl
- Nucks1 (nuclear casein kinase and cyclin-dependent kinase substrate 1)
- Cul3 (cullin 3)
- Src (src proto-oncogene, non-receptor tyrosine kinase)
- Lmbrd1 (LMBR1 domain containing 1)
- Atp6v1c1 (ATPase, H+ transporting, lysosomal V1 subunit C1)
- Trim72 (tripartite motif-containing 72)
- Ptpn11 (protein tyrosine phosphatase, non-receptor type 11)
- Ncoa5 (nuclear receptor coactivator 5)
- Bglap2 (bone gamma-carboxyglutamate protein 2)
- Ahsg (alpha-2-HS-glycoprotein)
- Erfe (erythroferrone)
- Blvrb (biliverdin reductase B)
- Atp6v1f (ATPase, H+ transporting, lysosomal V1 subunit F)
- Kbtbd2 (kelch repeat and BTB (POZ) domain containing 2)
- Marcks (myristoylated alanine rich protein kinase C substrate)
- Prkcb (protein kinase C, beta)
- Pip4k2b (phosphatidylinositol-5-phosphate 4-kinase, type II, beta)
- Prkca (protein kinase C, alpha)
- Agt (angiotensinogen)
- Sorbs1 (sorbin and SH3 domain containing 1)
- Atp6v1g1 (ATPase, H+ transporting, lysosomal V1 subunit G1)
- Prkcd (protein kinase C, delta)
- Atp6v0e (ATPase, H+ transporting, lysosomal V0 subunit E)
- Gpld1 (glycosylphosphatidylinositol specific phospholipase D1)
- Grb10 (growth factor receptor bound protein 10)
- Sirt1 (sirtuin 1)
- Sorl1 (sortilin-related receptor, LDLR class A repeats-containing)
- Ins1 (insulin I)
- Atp6v0c (ATPase, H+ transporting, lysosomal V0 subunit C)
- Ide (insulin degrading enzyme)
- Grk2 (G protein-coupled receptor kinase 2)
- Mapkap1 (mitogen-activated protein kinase associated protein 1)
- Uso1 (USO1 vesicle docking factor)
- Tsc2 (TSC complex subunit 2)
- Myo1c (myosin IC)
- C1qtnf12 (C1q and tumor necrosis factor related 12)
- Atp6v1a (ATPase, H+ transporting, lysosomal V1 subunit A)
- Pip4k2c (phosphatidylinositol-5-phosphate 4-kinase, type II, gamma)
- Fbxw8 (F-box and WD-40 domain protein 8)
- Ctsd (cathepsin D)
- Kank1 (KN motif and ankyrin repeat domains 1)
- Irs1 (insulin receptor substrate 1)
- Tns2 (tensin 2)
- Ncoa2 (nuclear receptor coactivator 2)
- Gkap1 (G kinase anchoring protein 1)
- Trib3 (tribbles pseudokinase 3)
- Grb14 (growth factor receptor bound protein 14)
- Il1b (interleukin 1 beta)
- Gsk3b (glycogen synthase kinase 3 beta)
- Bglap (bone gamma carboxyglutamate protein)
- Ncoa1 (nuclear receptor coactivator 1)
- C1qtnf9 (C1q and tumor necrosis factor related protein 9)
- Socs3 (suppressor of cytokine signaling 3)
- Mstn (myostatin)
- Prkcq (protein kinase C, theta)
- Snx5 (sorting nexin 5)
- Pak1 (p21 (RAC1) activated kinase 1)
- Mtor (mechanistic target of rapamycin kinase)
- Atp6v0a2 (ATPase, H+ transporting, lysosomal V0 subunit A2)
- Prkcz (protein kinase C, zeta)
- Rps6kb1 (ribosomal protein S6 kinase B1)
- Inppl1 (inositol polyphosphate phosphatase-like 1)
- Ucn2 (urocortin 2)
- Ptpn1 (protein tyrosine phosphatase, non-receptor type 1)
- Pparg (peroxisome proliferator activated receptor gamma)
- Atp6v1h (ATPase, H+ transporting, lysosomal V1 subunit H)
- Tnf (tumor necrosis factor)
- Prkaa1 (protein kinase, AMP-activated, alpha 1 catalytic subunit)
- Myo5a (myosin VA)
- Lpl (lipoprotein lipase)
- Nucb2 (nucleobindin 2)
- Cul7 (cullin 7)
- Igf2 (insulin-like growth factor 2)
- Zbtb7b (zinc finger and BTB domain containing 7B)
- Rela (Rela proto-oncogene, NFKB subunit)
- Ankrd26 (ankyrin repeat domain 26)
- Lonp1 (lon peptidase 1, mitochondrial)
- Ptprj (protein tyrosine phosphatase receptor type J)
- Sco1 (SCO1 cytochrome c oxidase assembly protein)
- Osbpl8 (oxysterol binding protein-like 8)
- Atp2b1 (ATPase, Ca++ transporting, plasma membrane 1)
- Inpp5k (inositol polyphosphate 5-phosphatase K)
- Enpp1 (ectonucleotide pyrophosphatase/phosphodiesterase 1)
- Echdc3 (enoyl Coenzyme A hydratase domain containing 3)
- Ptprf (protein tyrosine phosphatase receptor type F)
- Pip4k2a (phosphatidylinositol-5-phosphate 4-kinase, type II, alpha)
- Rbx1 (ring-box 1)
- Mfn2 (mitofusin 2)
- Gsk3a (glycogen synthase kinase 3 alpha)
- Adipor1 (adiponectin receptor 1)
- Atp6v0d1 (ATPase, H+ transporting, lysosomal V0 subunit D1)
- Bglap3 (bone gamma-carboxyglutamate protein 3)
- Nck1 (non-catalytic region of tyrosine kinase adaptor protein 1)
- Zfp592 (zinc finger protein 592)
- Rps6kb2 (ribosomal protein S6 kinase B2)
- Slc27a4 (solute carrier family 27 (fatty acid transporter), member 4)
- Mir143 (microRNA 143)
- Nr1h4 (nuclear receptor subfamily 1, group H, member 4)
- Pid1 (phosphotyrosine interaction domain containing 1)
- Lep (leptin)
- Ptpn2 (protein tyrosine phosphatase, non-receptor type 2)
- Atp6v0b (ATPase, H+ transporting, lysosomal V0 subunit B)
- Ptpre (protein tyrosine phosphatase receptor type E)
- Opa1 (OPA1, mitochondrial dynamin like GTPase)
- Appl2 (adaptor protein, phosphotyrosine interaction, PH domain and leucine zipper containing 2)
